# positive regulation of renal albumin absorption

Organism: Gallus gallus
Source: Gene Ontology annotations
Aspect: biological process
Evidence codes: IEA electronic annotation

Any process that activates or increases the frequency, rate or extent of renal albumin absorption.

Genes annotated directly (1):
- ADIPOQ (adiponectin, C1Q and collagen domain containing): involved in, IEA

Identifier: GO:2000534
Parent terms: is a positive regulation of multicellular organismal process; is a regulation of renal albumin absorption
Regulates: positively regulates renal albumin absorption
